# decreased trabecular bone thickness

Organism: Mus musculus (genes given as human orthologs)
Source: Harmonizome dataset MPO Gene-Phenotype Associations
Set type: phenotype
Association: gene-phenotype associations from phenotyping studies of knockout mice
Measurement: association by various assays depending on phenotype

thinner than normal bone with a lattice-like or spongy structure (Mammalian Phenotype Ontology, MP_0009346)

Genes (30):
AKR1A1, CASP3, CCN2, CEBPB, CHSY1, CISD2, CIT, CLDN18, CLEC2D, CNOT3, CREB3L1, CSF1, CTHRC1, FAM20C, ID1, IGHM, IL10, IL6ST, INPP5D, IRS1, MGP, NACA, NFIX, NLRP3, PRKACA,
RASSF2, SUCO, THRB, TRPV5, WWOX

Link: http://www.informatics.jax.org/searches/Phat.cgi?id=MP:0009346
